vesicle fusion with Golgi apparatus
Homo sapiens, Harmonizome dataset GO Biological Process Annotations 2023

The joining of the lipid bilayer membrane around a vesicle to the lipid bilayer membrane around the Golgi. (Gene Ontology, GO_0048280)

Link: http://amigo.geneontology.org/amigo/term/GO_0048280
Set type: biological process
Association: gene-biological process associations from curated gene annotations
Measurement: association by literature curation

Genes (7):
- YIPF5 (Yip1 domain family member 5)
- YIPF7 (Yip1 domain family member 7)
- YIPF4 (Yip1 domain family member 4)
- SEC22B (SEC22 homolog B, vesicle trafficking protein)
- VTI1B (vesicle transport through interaction with t-SNAREs 1B)
- VTI1A (vesicle transport through interaction with t-SNAREs 1A)
- BET1 (Bet1 golgi vesicular membrane trafficking protein)
